Organism: Candida albicans SC5314
Source: Gene Ontology annotations
Aspect: biological process
Evidence codes: IEA electronic annotation

Genes annotated directly (1):
- THR1 (homoserine kinase): acts upstream of or within, IEA

Further genes annotated to more specific terms (7):
- CAALFM_C306280WA
- CAALFM_CR04880WA (threonine aldolase)
- CHA1 (Cha1p)
- GLY1 (Gly1p)
- HOM2 (aspartate-semialdehyde dehydrogenase)
- HOM6 (homoserine dehydrogenase)
- THR4 (threonine synthase)

GO term: L-threonine metabolic process
The chemical reactions and pathways involving threonine (2-amino-3-hydroxybutyric acid), a polar, uncharged, essential amino acid found in peptide linkage in proteins.
Identifier: GO:0006566
Synonyms: threonine metabolism
Parent terms: is a proteinogenic amino acid metabolic process
Child terms with annotated genes: L-threonine catabolic process (4); L-threonine biosynthetic process (3)
